Organism: Mus musculus
Source: DoRothEA, low-confidence levels D and E
Confidence scale: A (highest, curated) to E (lowest, predicted from motifs or co-expression)

Confidence E, positive mode of regulation (1222):
1110004F10Rik, 1110038F14Rik, 1700066M21Rik, 2610028H24Rik, 3110001I22Rik, 5730480H06Rik, 6030468B19Rik, A530016L24Rik, Aasdhppt, Abca5, Abce1, Abhd13, Acad9, Acads, Acbd3, Acsl1, Acsl4, Actl6a, Actr3, Acvr1b, Adam18, Adam2, Adar, Add3, Adgrg4,
Adh4, Adipor1, Adnp, Ado, Adss, Aebp2, Afg2a, Afm, Agpat5, Aimp1, Airim, Ak3, Akp3, Aldh18a1, Alg2, Alpi, Alppl2, Amd1, Amd2, Amfr, Ammecr1l, Anapc1, Anapc10, Angel2, Ankef1,
Ankrd13c, Ankrd17, Ankrd40, Anks4b, Anks6, Anp32e, Anxa3, Aoc1, Aoc1l1, Aoc1l2, Aoc1l3, Ap1ar, Ap3d1, Api5, Aplp2, Apol10a, Apol10b, Apol11a, Apol11b, Apol9a, Apol9b, Appl1, Arcn1, Arfgap3, Arhgap5,
Arhgef28, Arih1, Arl1, Arl13b, Arl14ep, Arl5a, Armc1, Armc10, Armcx5, Arnt2, Art3, Arxes1, Arxes2, Asb12, Ascc3, Asnsd1, Asxl2, Atad1, Atf1, Atf2, Atf6, Atg5, Atl2, Atp11c, Atp13a3,
Atp6v1g1, Atr, Atxn10, Azi2, Azin1, B230219D22Rik, B3galt4, B3gat1, B3glct, Baz1a, Bbs7, BC005624, BC051142, Bccip, Bcl2a1a, Bcl2a1b, Bcl2a1c, Bcl2a1d, Bclaf1, Bco2, Bdh1, Bdp1, Bhmt2, Birc2, Bivm,
Bloc1s6, Bmpr2, Bms1, Bmx, Bod1, Brix1, Brms1l, Btbd1, Btbd7, Btf3l4, Btrc, Bzw1, C1qtnf9, Caap1, Calhm5, Camsap2, Cand1, Canx, Caprin1, Capza2, Carnmt1, Casr, Cbfb, Cbx3, Cc2d2b,
Ccar1, Ccdc124, Ccdc125, Ccdc136, Ccdc14, Ccdc47, Ccdc70, Ccdc81, Ccnb1ip1, Ccnt1, Ccp110, Ccr7, Cct2, Cct6a, Cct8, Cd209a, Cd209b, Cd209c, Cd209d, Cd209e, Cdc27, Cdc40, Cdc73, Cdh12, Cdh18,
Cdk5rap2, Cdv3, Cebpz, Cenpb, Cep164, Cep20, Cep350, Ces5a, Cfap298, Cfap97, Chadl, Chd1, Chl1, Chmp3, Chsy1, Churc1, Cisd1, Clca4a, Clca4b, Cldn34a, Cldn34b1, Cldn34b2, Cldn34b3, Cldn34b4, Cldn34c1,
Cldn34c2, Cldn34c4, Cldn34d, Cldnd1, Clec12a, Cmss1, Cmtm7, Cnih1, Cnnm1, Cnot2, Cnot6, Cnot7, Cnrip1, Cntrl, Cobl, Col11a1, Col4a5, Commd1, Commd10, Commd1b, Copb1, Cops2, Cops8, Cops9, Coq8b,
Cpb1, Cpsf2, Crb1, Creb1, Csad, Cse1l, Csnk1a1, Csnk1g3, Csnk2a1, Cst7, Cstf3, Ctdspl2, Cul2, Cul5, Cwc22, Cwc27, Cyb5b, Cyp4x1, Daam1, Dact2, Dars1, Dbr1, Dcaf13, Dctd, Dcun1d5,
Ddr1, Ddx10, Ddx18, Ddx19a, Ddx19b, Ddx21, Ddx31, Ddx39a, Ddx50, Defb15, Defb22, Defb29, Defb34, Dennd4a, Denr, Derl1, Desi2, Dffa, Dhx15, Dhx29, Dhx33, Dhx9, Dimt1, Dis3, Dkc1,
Dlc1, Dnaja1, Dnajc13, Dnajc2, Dnajc21, Dnajc25, Dnajc3, Dnajc8, Dnm1l, Dntt, Dnttip2, Dock5, Dock9, Dpep1, Dph1, Dph3, Dpm1, Drc7, Dsp, Dtx3l, Dusp12, Dusp23, Dynlt3, Dyrk4, Dytn,
Ebag9, Ecd, Echdc1, Edem3, Eef1e1, Efcab14, Efemp1, Egr4, Eif2a, Eif2ak3, Eif2ak4, Eif2s1, Eif3j1, Eif3j2, Eif3m, Eif4e, Eif4g2, Elavl1, Elk4, Emg1, Eml5, Enoph1, Eny2, Ercc5, Ercc8,
Ergic2, Eri1, Erlin1, Erp44, Esco1, Esd, Esf1, Etf1, Etfb, Etfbl, Evi2, Evi2b, Exoc5, Exosc6, Fa2h, Faf2, Fam114a2, Fam120a, Fam133b, Fam13a, Fam3c, Fam81b, Fam98a, Fam98b, Fastkd2,
Fat3, Fbxl4, Fbxo28, Fbxo39, Fbxo45, Fbxo5, Fbxw8, Fem1b, Ferry3, Fga, Fhl1, Fkbp14, Flt1, Fndc3b, Fntb, Frmd6, Fryl, Fubp3, Fyttd1, G3bp1, G3bp2, Galc, Galk2, Galnt1, Gar1,
Gart, Gatc, Gcfc2, Gdi2, Gemin5, Gfm1, Gfm2, Ggps1, Gmeb1, Gmfb, Gmps, Gnl3, Gnpnat1, Golga4, Golga7, Golph3, Golt1b, Gosr1, Gosr2, Gpbp1, Gpr107, Gpr171, Gpr180, Gpr88, Gprasp2,
Gsap, Gspt1, Gss, Gtf2h1, Gtf2h2, Gtf2h3, Gtpbp10, Gtpbp4, Gucy2c, Gzmm, H1f8, H2-Ob, H3f3a, Hamp, Hamp2, Hao2, Hapln2, Hat1, Haus6, Hbs1l, Hdac2, Hdac4, Hdac5, Hddc2, Heatr1,
Hemgn, Hivep3, Hk3, Hmgb1, Hmgxb4, Hnrnpa1, Hnrnpa3, Hnrnpc, Hnrnpd, Hnrnpf, Hnrnpk, Hnrnpl, Hnrnpr, Hnrnpu, Homer1, Hprt1, Hs2st1, Hspa13, Hspa9, Hspd1, Iars1, Ibtk, Ice2, Ifna1, Ifna11,
Ifna12, Ifna13, Ifna14, Ifna15, Ifna16, Ifna2, Ifna4, Ifna5, Ifna6, Ifna7, Ifna9, Ifnab, Ifnar1, Ift122, Ighmbp2, Iho1, Ikbip, Ikzf1, Il1rap, Il23r, Il6st, Ilf3, Ino80b, Ints10, Ints13,
Ints6, Ipo11, Ipo5, Ipo7, Iqcb1, Iqcf1, Irag1, Isg20l2, Itch, Itgal, Itih5, Iws1, Jakmip3, Jhy, Kansl3, Kdsr, Khdrbs1, Kif5b, Klhdc1, Klhl25, Klhl3, Klhl8, Kmt2a, Kpna1, Kpna3,
Kpna4, Krr1, Lair1, Lamp2, Larp1b, Larp4, Lats1, Leng8, Lgals9, Lin7c, Lipm, Lman1, Lmbr1, Lrif1, Lrpprc, Lrrc10, Lrrc37a, Lrrc39, Lrrc58, Lrrc8a, Lrrk2, Lsm14a, Ltv1, Lyar, Lyg1,
Lyplal1, Lysmd3, Macrod2, Magohb, Magt1, Mak16, Map3k13, Map3k15, Map4k4, Map4k5, Mapk1ip1, Mapk1ip1l, Mapkap1, Mapre1, Marchf7, Mcmbp, Mcph1, Mdn1, Me2, Mecom, Med17, Med21, Med4, Mef2a, Metap2,
Mettl16, Mettl2, Mettl24, Mex3c, Mfhas1, Mga, Mia2, Mid1, Mims1, Minar1, Mis12, Mob1a, Morf4l2, Mosmo, Mphosph10, Mras, Mrfap1, Mrpl27, Mrpl3, Mrpl42, Mrpl50, Mrps10, Mrps23, Mrps30, Mtap,
Mtdh, Mterf3, Mtfr1, Mthfd2l, Mtmr10, Mtmr9, Mtpap, Mtpn, Mtrex, Mtrf1l, Mtrr, Mynn, Myrip, Mzt1, N4bp3, Naa15, Naa25, Naa50, Nae1, Napb, Napg, Nars2, Nat1, Nat2, Nat3,
Nbas, Nbn, Ncbp1, Ncbp2, Ncoa1, Ncoa5, Ncoa7, Ndc1, Ndufa5, Ndufaf4, Nedd1, Nell1, Nfatc3, Nfe2l2, Nfkb1, Nfya, Ngdn, Nifk, Nipa2, Nkapd1, Nkrf, Nktr, Nln, Nmbr, Nmd3,
Noazfp, Noc3l, Nol10, Nol11, Nol7, Nol8, Nolc1, Nom1, Nop58, Nopchap1, Nos1, Npat, Nploc4, Nsmaf, Nsrp1, Nsun4, Nucks1, Nudcd1, Nudt21, Nufip1, Nufip2, Nup160, Nup205, Nup35, Nup54,
Nup58, Nup98, Nus1, Obi1, Odr4, Ogfod1, Ola1, Olig1, Or10j3, Or10j3b, Or2t44, Or52e8, Or52e8b, Or5k1, Or5k1b, Or6c75, Or7a36, Or7a38, Or7a40, Or7a42, Osbpl3, Osbpl5, Otol1, Otud4, Otud6b,
P2rx3, Pafah1b2, Paics, Pak1ip1, Pak2, Pakap, Papola, Patl1, Pcdha2, Pcnp, Pdcd7, Pde12, Pde7b, Pdia5, Pds5a, Pdss2, Pex11g, Pfdn4, Pgam1, Phf14, Phf20, Phgdh, Phka1, Pibf1, Picalm,
Pigg, Pigt, Pigx, Pip5k1a, Pip5k1b, Pitpnb, Pja1, Pja2, Pknox1, Plekha1, Plekhh1, Plscr5, Pm20d2, Pml, Pno1, Pnpla8, Pnpt1, Pnrc2, Pogk, Poglut1, Poln, Polr1e, Polr2c, Polr2d, Polr2k,
Polr2m, Polr3d, Ppat, Ppfia2, Pphln1, Ppig, Ppil4, Ppme1, Ppp1cc, Ppp1r15b, Ppp2ca, Ppp2r2a, Ppp2r5e, Ppp3ca, Ppp3r1, Ppp4r3a, Ppp4r3b, Ppt1, Prelid3b, Prg2, Prkar1a, Prkra, Prmt3, Prmt5, Prmt9,
Prnp, Prodh2, Prpf18, Prpf38a, Prpf4, Prpf40a, Prr30, Prrc1, Prrc2c, Psen2, Psma1, Psmc6, Psmd5, Psmg2, Ptbp3, Ptcd3, Ptchd3, Ptges3, Ptma, Ptp4a1, Ptpn2, Ptprf, Pts, Pum3, Purb,
Pus3, Pus7, Pxn, Qrsl1, Qser1, Qtrt2, R3hdm1, Rab11fip5, Rab14, Rab1a, Rab23, Rab3gap1, Rab3gap2, Rab5a, Rab6a, Rabep1, Rabl6, Rac1, Rad23b, Rad51ap1, Rai14, Ranbp2, Rapgef1, Rapgef6, Rasal3,
Rbbp8, Rbm12, Rbm18, Rbm27, Rbm7, Rbm8a, Rbm8a2, Rbms1, Rcn1, Rfk, Rfx3, Rhbdd1, Rheb, Ric1, Rif1, Rilpl2, Riok1, Riox2, Rlig1, Rlim, Rmp24, Rnf111, Rnf13, Rnf138, Rnf138rt1,
Rnf2, Rngtt, Rnmt, Rnpepl1, Rp1, Rpap3, Rpe, Rpf1, Rpf2, Rpl22, Rpl6, Rpl7, Rpl7l1, Rpp14, Rps3a1, Rps6ka3, Rps6kb1, Rrn3, Rrp15, Rrp1b, Rsl1d1, Rsl24d1, Rtkn2, Rwdd4a, Rxylt1,
Rybp, Ryk, Saa4, Sar1a, Sart3, Sav1, Sbno1, Scaf11, Scn11a, Scn8a, Scoc, Scrg1, Scyl2, Sdad1, Sdha, Sec16b, Sec22a, Sec22b, Sec23ip, Sec24a, Sec62, Sec63, Seh1l, Senp1, Senp5,
Senp8, Septin2, Septin9, Serbp1, Serp1, Serpina11, Serpinb13, Serpinb6a, Serpinb6b, Serpinb6c, Serpinb6d, Serpinb6e, Set, Sfxn5, Shld2, Shoc2, Shq1, Sike1, Sinhcaf, Skor2, Slamf1, Slamf6, Slc13a3, Slc15a4, Slc22a15,
Slc25a24, Slc25a32, Slc25a36, Slc30a5, Slc30a6, Slc30a7, Slc33a1, Slc39a6, Slc3a1, Slc4a5, Slc4a8, Slc5a1, Slc72a1, Slc8a2, Slc9a1, Slc9b2, Smad5, Smad6, Smarca1, Smarca5, Smarcad1, Smarcc1, Smim13, Smim15, Smim8,
Smn1, Smndc1, Snapc1, Snapc1l, Snrnp27, Snx25, Snx5, Socs5, Sos1, Sp3, Spag11b, Spart, Spcs2, Spdya, Specc1l, Spmip9, Spocd1, Spock1, Spr, Spred1, Sptssa, Srebf2, Srfbp1, Srgap3, Srp19,
Srp72, Srp9, Srpk1, Srsf1, Srsf10, Srsf3, Srsf7, Ssb, Ssr1, Ssxa1, Ssxb1, Ssxb10, Ssxb13, Ssxb2, Ssxb3, Ssxb5, Ssxb6, Ssxb8, Ssxb9, St7l, Stau1, Steep1, Stk3, Stom, Stra6,
Stt3b, Sub1, Sucla2, Sult4a1, Sumo1, Sumo2, Sun3, Supv3l1, Surf6, Suv39h2, Suz12, Syde1, Syncrip, Taf1d, Taf2, Taf4b, Taf7, Tank, Tapt1, Tars1, Tas2r104, Tas2r105, Tas2r106, Tas2r107, Tas2r114,
Tasor2, Tbc1d15, Tbk1, Tbpl1, Tcea1, Tceanc, Tcerg1, Tcf12, Tctn3, Tdg, Terf2, Terf2ip, Tes, Tex10, Tex13a, Tex13b, Tfam, Tfcp2, Tfg, Tgds, Tgs1, Thap12, Thrap3, Thsd1, Thumpd3,
Timcc, Timm10b, Timm23, Timm8a1, Timm9, Tiprl, Tm9sf3, Tma16, Tmcc2, Tmed2, Tmed5, Tmed7, Tmem123, Tmem132d, Tmem163, Tmem167, Tmem167b, Tmem183a, Tmem201, Tmem263, Tmem267, Tmem33, Tmem39a, Tmem59, Tmem87a,
Tmf1, Tmprss4, Tmx3, Tnni3k, Togaram2, Tomm20, Tomm70a, Top1, Topors, Tpte, Tra2b, Trappc12, Trim37, Triqk, Trmt13, Trmt5, Trnt1, Trub1, Tsen15, Tspan33, Tsr1, Ttc39b, Ttpal, Tuba8, Tubg2,
Tvp23b, Twf1, Txlna, Txlng, Tyw3, Uba2, Uba3, Uba5, Uba6, Uba7, Ubap2, Ubap2l, Ube2d1, Ube2d3, Ube2j1, Ube2k, Ube2q2, Ube2v2, Ube2w, Ubfd1, Ubp1, Ubr1, Ubxn4, Uchl5, Uevld,
Ufm1, Ugdh, Ugt8a, Uimc1, Urb1, Uri1, Uso1, Usp1, Usp10, Usp14, Usp16, Usp37, Usp40, Usp45, Usp8, Utp11, Utp14a, Utp14b, Utp15, Utp18, Utp20, Utp23, Utp25, Utp6, Uvrag,
Vapa, Vbp1, Vcl, Vezf1, Vezt, Vma21, Vps26a, Vps37a, Vps53, Vps54, Vps72, Vrk2, Wac, Wapl, Wasl, Wdr12, Wdr3, Wdr36, Wdr41, Wdr43, Wdr72, Wdr75, Wdr82, Wdr89, Wdr90,
Wee2, Wrn, Wtap, Wwtr1, Xiap, Xpo4, Xpot, Xpr1, Xrcc5, Yes1, Yipf6, Yipf7, Ykt6, Yme1l1, Ythdf1, Ythdf3, Ywhag, Zar1l, Zbtb11, Zbtb2, Zbtb35, Zc3h15, Zc3h18, Zcchc10, Zcchc7,
Zcchc9, Zfand1, Zfp1, Zfp105, Zfp143, Zfp202, Zfp24, Zfp260, Zfp280c, Zfp286, Zfp317, Zfp326, Zfp354a, Zfp39, Zfp422, Zfp457, Zfp473, Zfp560, Zfp583, Zfp59, Zfp595, Zfp60, Zfp607a, Zfp607b, Zfp626,
Zfp639, Zfp644, Zfp738, Zfp74, Zfp770, Zfp78, Zfp780b, Zfp790, Zfp850, Zfp953, Zfr, Zfy1, Zfy2, Zhx1, Zmpste24, Zmym4, Zmym6, Znhit6, Zscan18, Zscan26, Zw10, Zzz3

Transcription factor: Zfp146 (zinc finger protein 146)
